# Yaba-like disease virus 8L protein (gene: 8L)

Organism: Homo sapiens
Source: Enrichr library Virus-Host PPI P-HIPSTer 2020
Set type: human proteins that interact, or are predicted to interact, with a virus or viral protein
Resource: http://phipster.org/

Genes (424):
ANKMY2 ANKRD18B NFKB2 POTEH CAMTA2 ERBB3 STAT3 RAB23 MSN ANKRD20A5P SUMO2 GRK1 ASAP3 POTEC ANKRD63 RIPK4 CASKIN2 RBBP6 PPP1R12A ANKS1A PRKCA TSSK4 TRPC4 CSNK2A1 ASZ1
AURKA NFKB1 HSPA4 PPP1CB TRPC7 ANKRD20A2P CASP5 HACE1 CLPB LRRK1 POTEA KRIT1 PRKCD PSMD4 EZR PRKG2 ASB3 ANKS4B SRC ANKAR CCDC144BP LIMS2 ANKRD7 RAG1 BCOR
SNCAIP CALM1 ANK2 MAPK7 DAPK1 PPP1R16B CASKIN1 CASP4 ASB2 MYO16 AGAP3 MIB1 AGAP2 PLK2 NFKBIB ABTB1 TRPV2 GIT2 TUBA4B DGKI EHMT2 ANKLE1 CTTNBP2 NFATC3 INVS
NFKBIZ CDKN2C IBTK RNF40 POTEE PPP1CA YWHAQ ANKRD34B TEX14 FHL2 TUBB TUBB2B TUBB6 PRKCQ PRKACB SLF1 ANKS6 AGAP6 ANK1 MELK PLK1 SQSTM1 ZDHHC13 PPP1R13L GPA33
Q5SRD3 ASB15 ANKRA2 ANKRD66 PAK1 ANKRD35 ILK ANKRD40 NLK TONSL ABTB2 MINK1 ANKRD52 A8MQB9 OSBPL1A BCL3 UBC ACBD6 PRKCI MYO3B TUBB4A TRIM28 ABTB3 AGAP4 KANK4
UBD ANK3 TUBB2A HIPK4 ANKRD16 PRKACG PAK3 MAPK8 PPP1CC IKBKB POTEI TUBB8 ANKRD36C DZANK1 TUBA3C ANKZF1 ANKRD18A TRPC5 CDKN2B SOWAHB ANKRD55 PPP1R12B ANKRD13B SOWAHC UACA
GRK5 RPS6KA1 TUBA1B TUBA3E MTPN NFKBIE PPP1R13B CCDC144A KIDINS220 POTEB2 USH1G KANK1 GRK2 CCDC144CP ANKRD26 AGAP7P PSMC1 APP BARD1 NOTCH4 ANKRD53 TRPV5 REL CLK4 ANKRD37
EP300 MAPK4 ANKRD29 TUBA4A ANKFN1 CASP9 ANKRD45 POTEB ASB5 NOTCH3 PNCK ARAP1 DAPK3 ESPNL ESPN ACAP2 CASP1 TRPA1 ANKRD30B ANKRD20A3P A6NKZ8 ANKRD10 IRAK1 NFKBID ERBB4
GLS2 CDK6 OSTF1 PPP1R16A ASB16 PLK3 ASAP1 ANKRD28 ANKRD39 ARHGEF28 PLA2G6 POTED ADAP1 ANKRD50 ASB13 TP53BP2 STK24 ASAP2 MAP4K1 ANKRD26P1 BANK1 CSNK1D CASP2 RELA CASP8
MPHOSPH8 ISL1 VPREB3 TP53 ANKRD13A POTEG CDK5 PHKG1 AGAP5 GATA6 POTEF CAPZA1 PLEC ANKRD42 ANKMY1 PRKY ANKRD30A Q5T2P9 ASB8 GIT1 ACAP1 SHANK1 HECTD1 TNKS2 TANC2
CDK1 PRKCH CLIP3 RFXANK CDKL1 ANKRD20A8P YWHAE TNNI3K ANKRD20A4P ANKRD61 FEM1C ASB6 AGAP1 TARS1 ANKRD17 NFAT5 MXRA8 ANKRD13C ANKRD9 KANK3 PAK2 PRICKLE1 ANKRD6 PRKAA1 CSNK1A1
ACAP3 MAPK1 ASB1 ERF PDPK2P ASB12 GABPB2 BCORL1 ANKLE2 PPP2CA BRCA1 PHKG2 ANKHD1 ERBB2 TUBB3 TNKS MAPK14 LHX8 ANKRD20A1 KANK2 ASB14 AKT1 ANKRD11 ANKRD60 SOWAHD
SHANK3 ETS2 LRRK2 ANKRD54 ANKS1B CDK20 PRKACA ANKDD1B RBPJ NFATC2 ANKRD33B TUBB1 CDK11A KIAA1217 EHMT1 ANKRD12 NUDT12 ANKRD49 SUMO1 DGKZ FEM1A PPP1R27 MAST1 POTEM FN1
TRPC1 RPS3 CLK1 MIB2 BAG3 RELB FEM1B GABPB1 ANKRD1 ANKRD36B ASB18 RNASEL ANKRD31 CLIP4 ANKRD2 NRARP NOTCH1 ANKRD65 ASB11 EGFR PRICKLE2 TNIK ASB4 ANKRD23 OXSR1
AGAP11 TRPV6 CAPZA2 ANKRD24 A8MYG8 GABBR1 NEK3 ETV5 TUBA1A NFKBIL1 ASB9 CDK11B NFKBIA CSNK1E ANKK1 CASP3 STK25 SRPK2 MAPK6 ANKEF1 PXN TUBA8 ASB7 ZDHHC17 ANKRD27
ANKFY1 ANKS3 TANC1 SOWAHA CCDC87 ANKDD1A ASB10 YWHAZ POTEJ PPP1R12C NOTCH2 TUBB4B TAP2 GRB2 CASP14 ANKIB1 CHUK CDK2 VCAM1 CDK4 GLS FANK1 MAPK13 WTIP TRANK1
ANKRD22 TUBA1C MAPK3 ANKRD34A TRPC6 ANKRD19P STAT1 ANKRD62 ANKRD33 GSK3B ASPG ANKRD30BL CAMTA1 PSMD10 CASP7 CDKN2A ANKRD34C CDKN2D PSKH1 ANKRD46 ANKRD44 GPANK1 ANKRD36 RAI14
